GO term: 3-oxoacyl-[acyl-carrier-protein] synthase activity
Species: Bos taurus
Database: Gene Ontology annotations
Description: Catalysis of the reaction: acyl-[acyl-carrier protein] + malonyl-[acyl-carrier protein] = 3-oxoacyl-[acyl-carrier protein] + CO2 + [acyl-carrier protein].
Identifier: GO:0004315
Synonyms: 3-oxoacyl-[acyl-carrier protein] synthase activity; 3-oxoacyl-ACP synthase activity; ketoacyl-ACP synthase activity
Parent terms: is a acyltransferase activity, transferring groups other than amino-acyl groups
Aspect: molecular function
Evidence codes: IBA biological aspect of ancestor; IEA electronic annotation; ISS sequence or structural similarity

Genes annotated directly (2):
- OXSM (3-oxoacyl-ACP synthase, mitochondrial): enables, IEA; IBA; ISS
- FASN (fatty acid synthase): enables, IEA
